Organism: Drosophila melanogaster
Source: Gene Ontology annotations
Aspect: biological process
Evidence codes: IMP mutant phenotype

Genes annotated directly (10):
- Nmdar2 (NMDA receptor 2): involved in, IMP PMID:23103192
- ClC-b (Chloride channel-b): involved in, IMP PMID:23103192
- Nmdar1 (NMDA receptor 1): involved in, IMP PMID:23103192
- Cdc42 (Cell division cycle 42): involved in, IMP PMID:23103192
- nompC (no mechanoreceptor potential C): involved in, IMP PMID:23103192
- Rac1 (Rac1): involved in, IMP PMID:23103192
- rpk (ripped pocket): involved in, IMP PMID:23103192
- na (narrow abdomen): involved in, IMP PMID:23103192
- Root (Rootletin): involved in, IMP PMID:26483560
- mri (mrityu): involved in, IMP PMID:23103192

Further genes annotated to more specific terms (4):
brv1, Dscam1, Fmr1, nan

GO term: sensory perception of touch
The series of events required for an organism to receive a touch stimulus, convert it to a molecular signal, and recognize and characterize the signal. This is a neurological process. The perception of touch in animals is mediated by mechanoreceptors in the skin and mucous membranes and is the sense by which contact with objects gives evidence as to certain of their qualities. Different types of touch can be perceived (for example, light, coarse, pressure and tickling) and the stimulus may be external or internal (e.g. the feeling of a full stomach).
Identifier: GO:0050975
Synonyms: perception of touch; tactile sense; taction; tactition
Parent terms: is a sensory perception of mechanical stimulus
Child terms with annotated genes: detection of mechanical stimulus involved in sensory perception of touch (5)
